Transcription factor: OLIG3 (oligodendrocyte transcription factor 3)
Species: Homo sapiens
Database: ChEA3 tissue library, skin
Content: genes co-expressed with the factor in samples of this tissue

Co-expressed genes (300):
C1QL2 TAC3 KCND2 TMBIM7P VDAC2P4 RP6-60B16.1 LINC03052 TRAV40 RP1-57E3.1 RP11-566K19.9 GRXCR1 GSG1L2 VN1R76P RP5-1033H2.1 MARK2P10 CNTN2 ODF1 CTC-523E23.10 RP11-718L23.1 PRAMEF18 CTD-2151A2.2 SLC25A15P3 GKN3P OR13C3 IL2
CTD-2525I3.8 H2AB2 FRG2EP SALL3 RP11-486E2.1 RP3-400B16.2 RP11-326L9.2 RP11-424M22.1 GTF3AP1 CCER2 RP11-788M5.3 PSMA8 RP11-365D9.1 ATP2B3 GABRD KCNH7 AC114783.1 NXF5 RP11-121C6.4 GPR88 CELA2B KRABD5P1 MTCO1P31 RP11-335L23.2 RP11-528A10.1
RP11-248E9.7 CH507-42P11.1 KCTD9P6 MS4A12 SRRM5 AC009487.6 RPL12P9 CPLX2 RP3-450M14.1 CTB-88F18.4 RP4-669B10.6 OTOF RP11-780M14.1 ANP32CP DACH1 RP5-875O13.7 HIGD1AP5 RPF2P1 STK25P1 SETP22 MED15P6 CPLX3 SALL4P7 HEPACAM2 SEZ6L
AC097533.1 RP11-420O16.2 RLIMP2 RBFOX1 MTND1P28 RP11-550A18.1 LRTM2 SLC25A1P1 IGBP1P1 CTC-338M12.13 CICP26 RP11-183E9.2 USH2A SPTBN4 IMPDH1P11 COX7A2P1 TRIM74 ATOH1 CATSPER4 CTD-2049O17.1 ABBA01000934.1 CTD-2033D24.2 GCGR KRT18P33 SYT9
KCNH2 CNR1 ASNSP6 AC078899.3 GFY CTD-2012B7.1 ERVFRD-3 TPSG1 RP11-3M1.3 LINGO2 SLC25A38P1 HMX2 RP11-312J18.5 SNCB RP4-785G19.2 GRIK5 TMEM25 SYT13 NEXMIF C2orf78 AC004381.8 RP11-671E7.1 LCN10 CD300C HS6ST1P1
ILF2P2 PDIA2 CLDN3 ABHD17AP3 GPR156 AC010900.2 DPP10 PPP3R2 IQSEC3 KLHL14 ISX INSRR ELAVL2 SYN2 REPS1 MYO15A EZH2P1 ESRRG UNCX MKI67P1 PKIB PRR18 RP11-274B18.3 NRXN1 NOS1AP
RP11-540B6.3 CDH23 KCNA6 UNC93B6 DPY19L2P1 CXXC4 SINHCAFP1 NHLH1 CDKAL1 ASB15 CA15P2 RP11-101E5.7 SLC8A2 API5P1 SCG3 TMEM74 XPOTP1 CRYBA2 HNRNPA1P55 FAM220CP SLC6A3 XKR7 PABPC1P7 CACNA1B SLIT1
ISL1 MYO3A RP11-4M23.4 EPHA8 MAP7D2 RP11-392E22.5 KRT18P22 LONRF2 ANKRD24 UNC13A RP11-284B18.3 NEUROD6 AC110299.5 AC005539.2 PTENP1 GLULP4 OLFM1 ZPR1P1 PRELID1P4 GRIN1 FZD3 PIGFP1 ENHO CACNA2D2 SULT4A1
WFIKKN1 INHBC OR2B2 CHST9 GUCY1A2 SLX9P1 USH1C ADAM11 ZDBF2 CRIPTOP6 ELOA3BP RP11-114H24.4 ADAD1 RP11-551L14.7 MGAT3 RP11-96J15.2 SMARCE1P1 SLC26A7 TMEM121B RALGPS1 SPPL2B AC010132.11 LHX3 UBAP2 CHRNA1
WBP1 MTATP8P2 UBE2MP1 IGSF21 RPS3AP50 AC005077.5 ANP32BP1 SRRM3 HGFAC AC009065.1 HES3 RP4-791C19.1 CFAP251 PCBP3 NLRP14 RP11-240E2.2 RAP1GAP RBMX PITPNM2 POU4F2 FNDC11 RP11-219G10.1 RP3-378P9.2 CHKA HNRNPA1P4
CALN1 RP11-533F5.2 ZNF658B CLDN9 KIRREL2 RAB39A TMEM132E DUSP26 ERICH4 DDX39B PIEZO2 NTSR2 ATRNL1 ASXL3 EDA TMEM179 KRT20 KCNJ4 GFI1 KB-1027C11.4 FOXJ1 LHFPL4 DPPA4 RP11-314A15.2 OR7E117P
VWA5B2 ATP5MC3 ST13P12 KCNH6 CCNL1 HRH3 GNL3 ST8SIA3 SKOR1 RP11-555H23.1 SLC17A6 ELAPOR2 CUZD1 HS3ST5 SYT1 RPL7P11 MTHFD2P7 RPS10P27 HNRNPCP6 LINGO1 KLHL23 SERBP1P3 ENTPD8 PMCH MTCO3P43
